Gene list: mesodermal cell fate specification (GO:0007501)
Species: Caenorhabditis elegans
Database: WormEnrichr library GO Biological Process GeneRIF Predicted zscore
Set type: genes predicted for the term from their co-expression with genes already linked to it

Genes (200):
afd-1, agr-1, alg-1, apb-1, apl-1, asd-2, atf-2, atf-6, bath-38, bed-2, bkip-1, C03A3.1, C05A9.2, C05D9.7, C05E11.3, C08F1.11, C11H1.7, C16H3.3, C17G1.5, C17H11.6, C40A11.6, C44H9.7, C45B11.6, casc-3, cdh-9,
cec-1, ceh-20, ceh-22, ceh-27, ceh-34, ceh-37, ceh-6, cest-17, cey-1, cki-1, cpg-24, cst-1, cutl-28, cutl-9, cwn-2, daf-19, ddr-2, dep-1, dex-1, dgn-1, dhs-29, din-1, dlg-1, dmd-4, dpy-27,
dsh-1, dyf-7, ebax-1, EEED8.2, efn-2, egl-30, egl-46, elt-3, elt-6, epc-1, epn-1, eri-12, eya-1, F09C8.2, F10G8.8, F11D5.1, F13C5.2, F13E9.11, F14B4.1, F20C5.6, F33E2.5, F33G12.6, F35D2.3, F43G6.4, F47G4.4,
F52G3.1, F53B3.5, F57A8.1, F57G12.1, F58H1.5, F59B2.8, F59C12.3, faxc-1, fbxb-101, fkb-7, flcn-1, frm-2, ftt-2, gei-4, gldi-4, grdn-1, ham-2, hbl-1, hlb-1, hmg-1.1, hmg-11, hpk-1, ifa-3, igcm-3, irx-1,
jmjd-3.1, K01A2.3, K01A2.4, K04B12.2, K09F5.6, kal-1, ldb-1, let-19, let-526, let-60, lgl-1, lim-7, lin-17, lin-66, lit-1, lrch-1, lron-11, M03D4.4, mab-20, madd-2, magu-2, mec-8, mig-10, mig-13, mig-15,
mig-2, miz-1, mps-2, nab-1, ncam-1, ncx-3, nlr-1, nra-3, nsy-4, osg-1, pat-9, pha-4, plr-1, plx-2, pmk-3, pptr-1, pros-1, ptr-25, ptrn-1, R02D5.1, R03H10.2, R148.5, rabr-1, rho-1, sax-3,
scd-1, sdn-1, set-19, sfrp-1, skr-21, smp-1, somi-1, sox-2, spig-12, sto-1, sup-12, sup-37, syd-2, syd-9, syg-2, sym-2, T02E9.5, T09B4.5, T28F4.1, tbx-2, tcl-2, tlp-1, toca-1, tsp-17, ttbk-7,
ttx-1, ttyh-1, twf-2, ugt-50, unc-112, unc-115, unc-120, unc-3, unc-6, unc-97, vab-23, vab-3, W03G11.4, W04A8.4, W06H8.6, wrt-10, Y110A2AL.4, Y22D7AL.6, Y49A10A.2, Y50E8A.5, Y55D5A.1, zag-1, zig-10, ZK287.1, ZK512.1
